Organism: Homo sapiens
Source: Harmonizome dataset GeneSigDB Published Gene Signatures
Set type: PubMedID
Association: gene-PubMedID associations by PubMedID of publication reporting gene signature
Measurement: association by data aggregation

Genes (57):
AASS ADAM8 AGR2 ALOX15 ARG1 ATF3 C1QA C3 CCL11 CCL2 CCL7 CCL8 CCR5 CD83 CH25H CHIA CLCA3P COL6A2 CTSB CTSK CTSZ CXCL1 F10 FBP1 FCGBP
FCGR2B FGF1 GATM IFI30 IGF1 IGFBP3 IL33R IRF4 ITGAX LTBP4 MAPT MCOLN2 MEST MMP12 MRC1 MS4A1 MUC5AC NR1D1 NR2F6 PCDHA1 PIGR PON1 RETNLB S100A8 SCIN
SERPINA3 SLC5A1 SPRR2B TFF2 TFPI2 THBS1 TNS2

Gene set: 19249085-TableE3
Study: PMID:19249085
Link: http://genesigdb.org/genesigdb/signaturedetail.jsp?signatureId=19249085-TableE3
